# ascending aorta aneurysm

Organism: Mus musculus
Source: Mouse Genome Informatics, Mammalian Phenotype annotations of single-gene genotypes

a protruding sac formed by the dilation of the wall of the of the part of the aorta that arises from the base of the left ventricle and extends upward to the aortic arch, resulting from a weakening of the vessel wall

Genes whose perturbation gives this phenotype (5):
- Efemp2 (epidermal growth factor-containing fibulin-like extracellular matrix protein 2): Efemp2<tm1.2Hiya>/Efemp2<tm1.2Hiya> PMID:20019329; Efemp2<tm1.1Chu>/Efemp2<tm1.1Chu> PMID:26178373
- Mus81 (MUS81 structure-specific endonuclease subunit): Mus81<tm1Esse>/Mus81<tm1Esse> PMID:25255451
- Fbn1 (fibrillin 1): Fbn1<tm3Rmz>/Fbn1<tm3Rmz> PMID:16407178
- Tgfbr2 (transforming growth factor, beta receptor II): Tgfbr2<tm1.1Hcd>/Tgfbr2<+> PMID:24355923
- Tgfbr1 (transforming growth factor, beta receptor I): Tgfbr1<tm1.1Hcd>/Tgfbr1<+> PMID:24355923

Identifier: MP:0010661
Parent terms: is a abnormal ascending aorta morphology; is a thoracic aorta aneurysm
Child terms with annotated genes: aortic sinus aneurysm (1)
